Organism: Homo sapiens
Source: Harmonizome dataset GeneRIF Biological Term Annotations
Set type: biological term
Association: gene-biological term associations from literature-supported statements describing functions of genes
Measurement: association by literature curation

Genes (23):
ADORA1 BDNF CFTR CHRM2 CYP19A1 CYP2C19 CYP2C9 CYP3A4 EGFR ERBB2 FFAR1 FFAR2 FMO1 GPR55 KCNN4 NAT2 NPY2R NR3C2 S1PR1 SCNN1D SLC6A2 SLC6A3 TRPV3

Set: pharmacology
